Organism: Homo sapiens
Source: Enrichr library PFOCR Pathways 2023
Set type: genes read from a pathway figure of a published paper
Resource: https://pfocr.wikipathways.org/

Genes (9):
- CGAS (cyclic GMP-AMP synthase)
- DHX36 (DEAH-box helicase 36)
- DHX9 (DExH-box helicase 9)
- IRF3 (interferon regulatory factor 3)
- IRF7 (interferon regulatory factor 7)
- MYD88 (MYD88 innate immune signal transduction adaptor)
- TLR2 (toll like receptor 2)
- TLR7 (toll like receptor 7)
- TLR9 (toll like receptor 9)

Set: PMC7248678 F2
Study: PMC7248678
